Organism: Homo sapiens
Source: Enrichr library BioPlex 2017
Set type: proteins that physically interact with the named protein or belong to its complex
Resource: http://bioplex.hms.harvard.edu/

Genes (16):
- MRAP2 (melanocortin 2 receptor accessory protein 2)
- SLC39A12 (solute carrier family 39 member 12)
- FAM234B (family with sequence similarity 234 member B)
- AMTN (amelotin)
- TMEM63A (transmembrane protein 63A)
- C3AR1 (complement C3a receptor 1)
- GHITM (growth hormone inducible transmembrane protein)
- APLNR (apelin receptor)
- SLCO6A1 (solute carrier organic anion transporter family member 6A1)
- TMPRSS3 (transmembrane serine protease 3)
- GPR21 (G protein-coupled receptor 21)
- C5AR2 (complement C5a receptor 2)
- ENPP6 (ectonucleotide pyrophosphatase/phosphodiesterase 6)
- SLC39A4 (solute carrier family 39 member 4)
- TCTN2 (tectonic family member 2)
- ADGRG5 (adhesion G protein-coupled receptor G5)

Gene set: PTPN1
